Compound: SILVER
Species: Homo sapiens
Database: DSigDB
Evidence: text mining of abstracts

Genes named with it (1):
- CYLD (CYLD lysine 63 deubiquitinase): PMID 21863865, 22796767, 20359029, 24183446, 24751276
